Organism: Homo sapiens
Source: DSigDB
Evidence: kinase inhibitor profiling, Roche panel

Targets (3):
- ROCK2 (Rho associated coiled-coil containing protein kinase 2): Ki 12.5893 nM
- JAK2 (Janus kinase 2): Ki 0.125893 nM
- JAK3 (Janus kinase 3): Ki 3.98107 nM

Compound: Kinome_2366
